Organism: Sus scrofa
Source: Gene Ontology annotations
Aspect: molecular function
Evidence codes: IBA biological aspect of ancestor; IEA electronic annotation

Genes annotated directly (1):
- RNGTT: enables, IEA; IBA

GO term: mRNA guanylyltransferase activity
Catalysis of the reaction: GTP + (5')pp-Pur-mRNA = diphosphate + G(5')ppp-Pur-mRNA; G(5')ppp-Pur-mRNA is mRNA containing a guanosine residue linked 5' through three phosphates to the 5' position of the terminal residue.
Identifier: GO:0004484
Synonyms: GTP:mRNA guanylyltransferase activity
Parent terms: is a RNA guanylyltransferase activity
